GO term: membrane fission
Species: Rattus norvegicus
Database: Gene Ontology annotations
Description: A process that is carried out at the cellular level which results in the separation of a single continuous membrane into two membranes.
Identifier: GO:0090148
Synonyms: membrane scission
Parent terms: is a membrane organization
Child terms with annotated genes: mitochondrial membrane fission (2); vesicle scission (3)
Aspect: biological process
Evidence codes: IEA electronic annotation; ISO sequence orthology; ISS sequence or structural similarity

Genes annotated directly (3):
- Spast (spastin): involved in, ISS; ISO
- Chmp3 (charged multivesicular body protein 3): involved in, IEA; ISO
- Coro1c (coronin 1C): involved in, IEA; ISO

Genes annotated directly: involved in, ISO (6):
Chmp2a, Chmp4b, Sh3glb1, Tmcc1, Ube2m, Vps4a

Further genes annotated to more specific terms (5):
Slc25a46, Dnm1, Dnm1l, Dnm2, Sh3gl2
